Pelizaeus-Merzbacher disease in female carriers
Homo sapiens, GenCC gene-disease validity submissions

Identifier: MONDO:0017224

Genes (1):
- PLP1 (proteolipid protein 1): supportive (x-linked, Orphanet) PMID:20301361
